GO0032966 negative regulation of collagen biosynthetic process
Homo sapiens, miEAA, miRWalk GO mature

microRNAs (12):
- hsa-miR-1-3p
- hsa-miR-128-3p
- hsa-let-7a-5p
- hsa-miR-21-5p
- hsa-miR-155-5p
- hsa-miR-365a-3p
- hsa-miR-124-3p
- hsa-miR-335-5p
- hsa-miR-98-5p
- hsa-miR-23a-3p
- hsa-miR-27b-3p
- hsa-miR-26a-5p
